Abnormal Myocardial Fiber Physiology MP:0004215
Mus musculus, Enrichr library MGI Mammalian Phenotype Level 4 2024

Set type: genes associated with a phenotype
Resource: http://www.informatics.jax.org/

Genes (78):
Aars1 Aifm1 Akap12 Ank2 Apln Aplnr Aqp1 Asph Ate1 Cacna1c Cacna1d Calm1 Calm2 Cap2 Casq2 Crhr2 Csrp3 Des Dmd Dmpk Dnm1l Eif4ebp1 Epor Epo Esrrg
Fkbp1b Gja1 Glrx3 Gnao1 Hcn1 Hcn3 Hprt1 Hrc Il6st Kcne1 Kcnip2 Kcnj3 Kcnj8 Kras Lamp2 Lep Maoa Mir214 Mmp9 Mrgprd mt-Co1 Mybpc3 Myh10 Myh6 Myl2
Mylk3 Nkx2-5 Nos3 Obscn Pax3 Pla2g5 Plce1 Pln Pnpla2 Ppara Rbm20 Ryr2 Scn1a Scn3b Scn5a Sphk1 Srsf10 Synm Timp4 Tmem11 Tmlhe Tnnc1 Tnnt2 Trpm2 Ttn
Txndc5 Vdr Zfpm2
